Organism: Homo sapiens
Source: miEAA, NPInter mature

microRNAs (2):
hsa-miR-1251-5p, hsa-miR-149-3p

microRNA set: HCFC1-AS1
